L-2-aminoadipate:2-oxoglutarate transaminase activity
Xenopus laevis, Gene Ontology annotations

Catalysis of the reaction: L-2-aminoadipate + 2-oxoglutarate = 2-oxoadipate + L-glutamate.

Identifier: GO:0047536
Synonyms: 2-aminoadipate aminotransferase activity; 2-aminoadipate transaminase activity
Parent terms: is a transaminase activity
Aspect: molecular function
Evidence codes: IEA electronic annotation

Genes annotated directly (2):
- aadat.L (aminoadipate aminotransferase L homeolog): enables, IEA
- aadat.S (aminoadipate aminotransferase S homeolog): enables, IEA
